Gene set: PMC2676446__F1
Species: Homo sapiens
Database: Harmonizome dataset PFOCR Pathway Figure Associations 2023
Description: Regulation of p53 and MDM2 and the outcomes of p53 activation (Pathway Figure Optical Character Recognition, )
Study: PMC2676446
Link: https://pfocr.wikipathways.org/figures/PMC2676446__F1.html
Set type: pathway

Genes (7):
ATM, ATR, BAX, FAS, HIF1A, MDM2, XPC
